# PTPRB

Organism: Homo sapiens
Source: miEAA, miRTarBase mature

microRNAs (44):
- hsa-miR-124-3p
- hsa-miR-1283
- hsa-miR-19a-3p
- hsa-miR-19b-3p
- hsa-miR-3190-5p
- hsa-miR-3606-3p
- hsa-miR-3675-3p
- hsa-miR-3926
- hsa-miR-4279
- hsa-miR-455-5p
- hsa-miR-4684-5p
- hsa-miR-4699-3p
- hsa-miR-4726-3p
- hsa-miR-5009-3p
- hsa-miR-513a-3p
- hsa-miR-513b-3p
- hsa-miR-513c-3p
- hsa-miR-548ac
- hsa-miR-548ae-3p
- hsa-miR-548ah-3p
- hsa-miR-548aj-3p
- hsa-miR-548am-3p
- hsa-miR-548aq-3p
- hsa-miR-548bb-3p
- hsa-miR-548d-3p
- hsa-miR-548h-3p
- hsa-miR-548j-3p
- hsa-miR-548s
- hsa-miR-548x-3p
- hsa-miR-548z
- hsa-miR-5580-3p
- hsa-miR-5582-3p
- hsa-miR-561-5p
- hsa-miR-627-5p
- hsa-miR-629-3p
- hsa-miR-629-5p
- hsa-miR-651-3p
- hsa-miR-6758-5p
- hsa-miR-6771-3p
- hsa-miR-6830-5p
- hsa-miR-6849-3p
- hsa-miR-6856-5p
- hsa-miR-7854-3p
- hsa-miR-924
